# Non-toxic nodular goiter

Organism: Homo sapiens
Source: Enrichr library DisGeNET
Set type: genes associated with a disease
Resource: https://www.disgenet.org

Genes (12):
BRAF CALCA CRKL HT PTGES PTGS2 RET SERPINA1 SERPINA7 TG TP53 TPO
